# Generalized Arterial Calcification of Infancy, 2

Organism: Rattus norvegicus
Source: Rat Genome Database disease ontology annotations
Evidence codes: ISO sequence orthology

Genes annotated directly (1):
- Abcc6 (ATP binding cassette subfamily C member 6): ISO from OMIM; ISO from ClinVar PMID:10811882

Identifier: DOID:9000524
Synonyms: GACI2
Parent terms: is a arterial calcification of infancy
